Relations of Homo sapiens WDR20 in MSigDB transcription factor motif sets, through Pathway Commons

WDR20 has its expression controlled by MEIS1; MYOD1; NFE2L1; NR1H4; NRF1; PPARA; TCF3.